polycystic kidney disease 7
Rattus norvegicus, Alliance of Genome Resources disease annotations

A autosomal dominant polycystic kidney disease characterized by the development of small kidney cysts and renal interstitial fibrosis causing adult-onset progressive loss of kidney function leading to end-stage kidney disease after around 60 years of age that has material basis in heterozygous mutation in the ALG5 gene on chromosome 13q13.

Identifier: DOID:0060952
Synonyms: ALG5-RELATED DISORDER; PKD7
Parent terms: is a autosomal dominant polycystic kidney disease
Evidence codes: IEA electronic annotation

Associated genes (1):
- Alg5 (ALG5, dolichyl-phosphate beta-glucosyltransferase): implicated via orthology, IEA based on ALG5 (Hsa)
